microRNA set: tachykinin receptor signaling pathway (GO:0007217)
Species: Homo sapiens
Database: miEAA, GO Annotations indirect mature

microRNAs (143):
- hsa-miR-7847-3p
- hsa-miR-574-5p
- hsa-miR-500b-3p
- hsa-miR-1277-5p
- hsa-miR-6844
- hsa-miR-548h-3p
- hsa-miR-30e-3p
- hsa-miR-6715b-5p
- hsa-miR-593-5p
- hsa-miR-181c-5p
- hsa-miR-1976
- hsa-miR-4690-3p
- hsa-miR-661
- hsa-miR-3153
- hsa-miR-127-3p
- hsa-miR-548z
- hsa-miR-8085
- hsa-miR-211-3p
- hsa-miR-567
- hsa-miR-548c-3p
- hsa-miR-578
- hsa-miR-3612
- hsa-miR-548aq-3p
- hsa-miR-3184-5p
- hsa-miR-30a-3p
- hsa-miR-4758-5p
- hsa-miR-4745-5p
- hsa-miR-483-3p
- hsa-miR-3175
- hsa-miR-5194
- hsa-miR-4795-5p
- hsa-miR-642a-3p
- hsa-miR-423-5p
- hsa-miR-1914-3p
- hsa-miR-9500
- hsa-miR-675-3p
- hsa-miR-23c
- hsa-miR-767-5p
- hsa-miR-548x-3p
- hsa-miR-6731-5p
- hsa-miR-4270
- hsa-miR-194-3p
- hsa-miR-5685
- hsa-miR-6734-5p
- hsa-miR-181d-5p
- hsa-miR-181a-5p
- hsa-miR-3662
- hsa-miR-4722-3p
- hsa-miR-1283
- hsa-miR-4793-3p
- hsa-miR-338-3p
- hsa-miR-153-5p
- hsa-miR-4639-3p
- hsa-miR-5007-3p
- hsa-miR-4528
- hsa-miR-4698
- hsa-miR-6778-5p
- hsa-miR-548ae-3p
- hsa-miR-1233-5p
- hsa-miR-548bb-3p
- hsa-miR-6895-3p
- hsa-miR-23a-3p
- hsa-miR-4276
- hsa-miR-642b-3p
- hsa-miR-650
- hsa-miR-4293
- hsa-miR-4441
- hsa-miR-1827
- hsa-miR-6742-3p
- hsa-miR-1297
- hsa-miR-6727-3p
- hsa-miR-3149
- hsa-miR-130a-5p
- hsa-miR-548am-3p
- hsa-miR-6738-5p
- hsa-miR-575
- hsa-miR-548j-3p
- hsa-miR-1178-5p
- hsa-miR-340-5p
- hsa-miR-4668-5p
- hsa-miR-4711-3p
- hsa-miR-130b-5p
- hsa-miR-3125
- hsa-miR-335-5p
- hsa-miR-769-5p
- hsa-miR-4742-5p
- hsa-miR-1238-5p
- hsa-miR-548aj-3p
- hsa-miR-526b-5p
- hsa-miR-4728-5p
- hsa-miR-4269
- hsa-miR-5011-5p
- hsa-miR-4443
- hsa-miR-6794-3p
- hsa-miR-5190
- hsa-miR-941
- hsa-miR-3912-3p
- hsa-miR-6733-3p
- hsa-miR-302d-5p
- hsa-miR-4514
- hsa-miR-4668-3p
- hsa-miR-6776-5p
- hsa-miR-23b-3p
- hsa-miR-4262
- hsa-miR-7703
- hsa-miR-548ah-3p
- hsa-miR-548d-3p
- hsa-miR-6733-5p
- hsa-miR-4692
- hsa-miR-4252
- hsa-miR-593-3p
- hsa-miR-3613-3p
- hsa-miR-6818-3p
- hsa-miR-4481
- hsa-miR-30d-3p
- hsa-miR-3925-5p
- hsa-miR-190a-3p
- hsa-miR-302b-5p
- hsa-miR-548ac
- hsa-miR-511-3p
- hsa-miR-6747-3p
- hsa-miR-26a-5p
- hsa-miR-6823-5p
- hsa-miR-3163
- hsa-miR-6754-5p
- hsa-miR-1227-3p
- hsa-miR-26b-5p
- hsa-miR-335-3p
- hsa-miR-4753-3p
- hsa-miR-6499-3p
- hsa-miR-297
- hsa-miR-570-3p
- hsa-miR-6867-5p
- hsa-miR-3924
- hsa-miR-4465
- hsa-miR-6859-5p
- hsa-miR-1252-3p
- hsa-miR-4711-5p
- hsa-miR-3916
- hsa-miR-4676-5p
- hsa-miR-6739-5p
- hsa-miR-3116
- hsa-miR-181b-5p
